Organism: Macaca mulatta
Source: Gene Ontology annotations
Aspect: biological process
Evidence codes: IEA electronic annotation

Genes annotated directly (1):
- TOX (thymocyte selection associated high mobility group box): involved in, IEA

GO term: CD4-positive, CD25-positive, alpha-beta regulatory T cell lineage commitment
The process in which a CD4-positive, alpha-beta T cell becomes committed to becoming a CD4-positive, CD25-positive, alpha-beta regulatory T cell.
Identifier: GO:0002362
Synonyms: CD4-positive, CD25-positive, alpha-beta regulatory T lymphocyte lineage commitment; CD4-positive, CD25-positive, alpha-beta regulatory T-cell lineage commitment; CD4-positive, CD25-positive, alpha-beta regulatory T-lymphocyte lineage commitment
Parent terms: is a CD4-positive, alpha-beta T cell lineage commitment; part of CD4-positive, CD25-positive, alpha-beta regulatory T cell differentiation
